Organism: Homo sapiens
Source: miEAA, miRPathDB WikiPathways mature

microRNAs (9):
hsa-miR-1265 hsa-miR-223-3p hsa-miR-9-3p hsa-miR-219a-2-3p hsa-miR-105-5p hsa-miR-488-5p hsa-miR-3180-5p hsa-miR-135a-5p hsa-miR-224-5p

microRNA set: Pregnane X Receptor pathway
